Gene list: eukaryotic translation initiation factor 4f complex
Species: Homo sapiens
Database: Harmonizome dataset GO Cellular Component Annotations
Description: The eukaryotic translation initiation factor 4F complex is composed of eIF4E, eIF4A and eIF4G; it is involved in the recognition of the mRNA cap, ATP-dependent unwinding of the 5'-terminal secondary structure and recruitment of the mRNA to the ribosome. (Gene Ontology, GO_0016281)
Link: http://amigo.geneontology.org/amigo/term/GO:0016281
Set type: cellular component
Association: gene-cellular component associations from curated gene annotations
Measurement: association by literature curation

Genes (9):
- EIF4A1 (eukaryotic translation initiation factor 4A1)
- EIF4A2 (eukaryotic translation initiation factor 4A2)
- EIF4B (eukaryotic translation initiation factor 4B)
- EIF4E (eukaryotic translation initiation factor 4E)
- EIF4EBP3 (eukaryotic translation initiation factor 4E binding protein 3)
- EIF4G1 (eukaryotic translation initiation factor 4 gamma 1)
- EIF4G2 (eukaryotic translation initiation factor 4 gamma 2)
- EIF4G3 (eukaryotic translation initiation factor 4 gamma 3)
- EIF4H (eukaryotic translation initiation factor 4H)
